# Dgcr8 (DGCR8, microprocessor complex subunit)

Organism: Mus musculus
Source: ChIP-Atlas target genes
Method: ChIP-seq peaks within 1 kb of the transcription start site, averaged over public experiments; at most 1,000 genes are listed

Genes ranked by mean peak score (813):
Asmt, Dalrd3, Acadvl, Elmo3, Bacc1, Oasl1, Dapk3, Rps29, Sumf2, Sspn, Dnajb14, Dlg4, Zc3h10, Kat6b, Epn1, Rassf7, Polg2, Crebzf, Amdhd2, Chmp2a, Scamp3, Nat10, H4f16, Kpnb1, Ttll10,
Ring1, Atxn2l, Eif4a1, Jade1, H3c6, H1f2, Scfd1, H3c7, Maz, B3galt4, Fam174c, Cyb5r1, H1f3, Vmn2r4, Sfi1, Gramd2a, Slc39a10, Tssc4, H4c3, Kdm4b, Hnrnpf, Atat1, Mtfr2, H4c17, Snapc5,
H3c15, H3c14, Cdh24, Erdr1x, H2bc4, H2ac6, Entrep3, Eci1, H2ac19, H2ac18, Gm10406, H4c4, Ppia, Mtf2, Pin1, Dvl2, Hspa8, Zbtb11, Thnsl1, Enkur, Npm1, H4c11, Cisd3, Hsp90aa1, Dph7,
Impdh2, Rps11, Prr7, Mpv17, H4c9, Rogdi, Trip12, Fbxo36, H2bc6, Clcn4, Msh4, Orai3, Pofut4, Timm13, Smg7, Fis1, Slc5a5, Zfp268, Tektip1, Tlcd2, Maml1, H2bc22, H2ac22, H2bc24, H2bc23,
H2ac24, H2ac23, Dnaja1, Zfp672, Tmem179b, H1f5, H2bc9, Commd1, Hspa1l, Hspa1a, Kctd5, Hspa1b, H4c14, Secisbp2, Naprt, Zfp202, Gpx1, Pdf, Ccdc97, H4c8, H4c2, Eef1a1, H4c12, Hydin, Hspb1,
Hax1, Pes1, Cox20, Tusc2, H2bc18, Rrp36, Dux, Slc17a9, Spata31e2, Eaf2, Dynlt2a2, Dynlt2a3, Tctn2, Plekhg1, Edc4, H1f4, Ash2l, Top1, Yipf2, Timm29, Nras, Zfp513, Tcte3, Hsph1, Ing1,
Osgep, Apex1, Smarca5, H3c3, Apc2, Rnf44, Ppfia4, H2bc8, H2ac8, Pex39, Atg14, Adnp, Tmem230, Sco2, D8Ertd738e, Tbk1, Tssk6, Ndufa13, Timmdc1, Foxj1, Atp5f1e, Paip2, Irf9, BC029722, Setd5,
Rhof, H1f1, Sack1e, Adipor1, Rpl35a, Iqcg, Fam89b, Sorbs2, H3c2, Fbxw9, H4c18, Cfap161, Lmln, AI413582, Eif5a, Kank2, Ell, Vps28, Ppp1r10, Nqo1, Endog, Ermardl1, Man2c1, Gm33933, Rnf225,
Cfap69, Rpl36, Nucks1, Ermard, Ermardl2, Uckl1, Phf10, Dcp1a, Pip4k2b, Slc25a22, Dido1, Spag1, H3c11, Phf1, Kifbp, Gm3264, Stx5a, Rbpj, Praf2, H4c1, H3c1, Tex54, Ttyh2, Pex10, Itfg2,
Gm3667, Tsga10, Icam4, Pomt1, 1700102P08Rik, Ftl1, Bbs2, 1810009A15Rik, Rbm4, Rbm15b, Psen1, Actb, H2bc13, H2ac13, Golga1, Rfx1, H2bc12, H2ac12, Rex1bd, Gabarap, Cox18, Cc2d1a, Brme1, Rabggtb, H4c6,
Awat2, Coq3, Necab3, Hsp90ab1, Snx14, Ccnb1ip1, Tmem167b, Mapre3, Rrs1, Rab3gap2, H2bc15, H2ac15, Dtna, Tcf19, Jam2, Cchcr1, H2bc7, H2bc21, H2ac7, H2ac21, H2ac20, Mtrnr2l7, Amigo3, Gm2237, A430057M04Rik,
Zfp984, Pygo2, Lrrc49, Naaa, Rabgap1, Gm19428, Zfp143, Ubr4, Ubac2, Hnrnpab, Fsip1, Tmf1, Npm2, E030030I06Rik, Ddx41, Plekhn1, Myo10, Ccdc62, Gdi1, Dyrk1a, Myl6b, Igf2bp1, Jmjd8, Gng13, H3c8,
Tlr3, Txnip, Inpp5e, Ndst2, Matr3, Kansl1, Thoc1, Ntn1, Gpaa1, Msra, Gzmm, Mpp7, Gtf2f2, Get1, Ebpl, Ccnt2, Rsph4a, Dnajb1, Dmtn, Ndrg3, Hspe1, Hspd1, Eif2b3, Duxbl1, Ufsp1,
Sae1, H3c10, Mok, Alkbh5, Phtf1, Myg1, Gm3500, Dhx9, Prepl, Dync2h1, Dcun1d5, Cpt1c, Cfap36, Camkmt, Faap100, Snrpe, Rrp12, Pick1, Serpinb6a, Ripk1, Prkcsh, Odad3, Cbarp, Rbx1, Cd2bp2,
Tmx1, Lrrc56, LOC114841036, Fkbp2, Tet1, Nup50, Gm51425, Sdha, Rpn1, Ccdc127, Hoxb9, Egln2, Rrm2b, Rabif, Ttll12, Sugp2, Armc6, Ap1s1, Wdhd1, Socs4, H3c4, Arid1a, Tubg1, Retreg3, Huwe1,
Tube1, Scrib, Npm3, Myadm, Fam229b, Asxl1, AW209491, Ints13, Fgfr1op2, Fem1b, Zscan18, Wsb2, Naa16, Cfap91, Chek1, Mrpl30, Mitd1, Wnk4, Tbrg1, Serpinh1, Ap1m1, Macf1, Cul3, Pgam1, Gmfb,
Alkbh7, Pmf1, Ddx56, Alyref2, Cstpp1, Zfp384, Thoc5, Lrriq4, Lrrc34, Fam32a, Wiz, Stpg1, Pkp4, Nipal3, Klhl18, Kif9, Ccdc148, Naa38, Hmgb2, Hsd17b8, Gosr1, Gm3411, Cyb5d1, Zfp229, Sirt7,
H2bc14, Cdk12, Skil, Socs2, Nolc1, Cfap126, Zfp668, Zfp646, Sra1, Sprtn, Sgta, Ipo5, Exoc8, Cdk11b, Rpl6, Ppp2r5a, Ppp1r35, Cfap70, B3gnt9, Smg9, Farp2, Fam185a, Ccdc146, Rbm4b, Eapp,
Csnk1a1, Ankfy1, Thoc6, Stoml2, Hcfc1r1, Gpn3, Fam216a, Ttll9, Sin3a, Gale, Atrn, 3110040N11Rik, Micos10, Ccar2, Xpo5, Spg7, Smarca4, Polh, Dym, Samd1, Mobp, Ddah2, Suv39h1, Sft2d3, Rab18,
Nucleolin, Mfsd2b, Zfp386, Nudt15, Slc60a2a, Fam204a, Clxn, Dqx1, Zc3h6, Trmt112, Prdx5, Pabpc1, Mknk2, Ganab, Dnajc7, Pop7, Map2k7, Inafm1, Hint3, Cnih4, Tcf25, Slc25a11, Rnf167, Rab43, Rab33b,
Ggnbp2, Dnah8, Birc5, Zfp493, Tmem39a, Fyco1, Wdr5b, Uba1, Hyls1, Atp6v0e, Usp11, Tubd1, Rps6kb1, Rbm42, Mterf4, Hbp1, Cant1, C87436, Tm9sf2, Hoatz, Ecsit, Zfp532, Tgif1, Bud13, Arhgap27,
Zfp281, Tmem223, Oscp1, H2bc3, Nfat5, Nedd4, C030006K11Rik, 2310057M21Rik, Tcf7l2, Rbm3, Klf16, Fermt3, Actn4, Nfe2l1, Nap1l4, Dars1, Arpc2, Apoe, Actr3, 2310033P09Rik, Zfp81, Polr3f, Pigu, Dzank1, Bcas2,
Rlf, Mrpl12, Ltbp4, Klhdc9, Donson, Camsap2, Scand1, Rps12, Khdrbs1, H2bc11, H2ac11, Cnbd2, Nsrp1, Isca1, Dnajc16, 2310061I04Rik, Trim28, Sgo1, Pan3, Mycbp2, Ing4, Dcaf10, Cyrib, Trip4, Csnk1g1,
Arl6ip1, Zfyve16, Lyset, Psmc3ip, Moap1, Xkr8, Nop2, H3c13, Chuk, Zfp985, Tpp2, Tex50, Sgms2, Rps3a1, Ubtf, Tmem120b, Smarcal1, Llgl2, Hnrnpdl, Gm3488, Gabpb2, Enoph1, Cltc, Srsf5, Spag7,
Nxf1, Med17, Mbd3, Pigo, Ngdn, Ndufaf1, Ncoa2, Smyd3, Fbxo31, Churc1, Topors, Tzmp1, Slc12a6, Scg5, Polr3b, Cimap3, Nrn1l, Dnaaf2, Dgka, Ddx59, Slc25a17, Rpf2, Ndufc2, Unc119, Sec24c,
Scx, Oxa1l, Fgf18, 2610042L04Rik, Rpl15, Nkiras1, Kat8, Atg5, Wdtc1, Txnl4a, Terf1, Naa12, Bmpr2, Tmem250, Sp3, Phf14, Gdap1, Fam151b, Cfap65, Cenps, Atr, 1700065D16Rik, Akap19, Sox2, Pts,
Oga, Cnnm4, Usp22, Tsnax, Tmem169, Pecr, Dyrk4, Bclaf1, Zfp982, Reep2, Prrt2, Prcp, Med11, Iffo1, Ddias, Brwd1, Vars2, Ube2d3, Pnma1, Katnal2, Fntb, Use1, Ubc, Stk32c, Lrrc27,
Gm3696, Eif1, Blvra, Arf4, Timm21, Tapbp, Pdhb, Icam1, Hnrnpa2b1, Fbxo15, Efhc1, Cenph, Ccnl2, Arhgap39, Zdhhc8, Tmpo, Rtcb, Pura, Pkm, Pigl, Mrpl21, Ighmbp2, Dclre1b, Ap4b1, Mtif2,
Mpzl3, Kmt2e, Gm14410, Ccdc181, Agpat5, Slc27a3, Prdx1, 4930519G04Rik, Tomm20, Sox15, Naa10, Exoc5, Ap5m1, Yeats4, Xpnpep3, St13, Ssna1, Srebf1, Slc12a3, Sh3bgrl3, Riok1, Ppp2ca, Kmt5a, Chmp7, Cage1,
Anapc2, Exosc6, Mtln, Hyi, Cdo1, Cdadc1, Ap1g1, Trappc2b, Hspb9, Fzd3, Pkn3, Pbk, Mynn, Ints6, H2az1, Btbd6, Bbs10, BC031181, Tpm3, Slc25a2, Nadk, Cfl1, Baiap2l1, Yy1, Irf2bpl,
Sgk1, Phf23, Pemt, Gtf3c6, Antkmt, Wapl, H3f3b, Cox7a1, Ciart, B3galnt2, Vamp4, Nup133, Itpr1, Chd8, Bcl2l2, Tpr, Tex30, Odr4, Haus4, Exo5, Styxl2, Cnih2, Tlcd1, Supv3l1, Garnl3,
Fhip2b, Trip13, Brd9, Polr2a, Mapk8ip3, Fbxl22, Fbxl17, Cisd2, Btbd9, Zfp938, Tfeb, Snap29, Pi4ka, Lnpep, B2m, Ccne2, Fblim1, Etfrf1, Dnajc13, Dnai7, Akap8, Tedc2, Zc3h13, Spry4, Rasgrp2,
Nfe2, Lrif1, Zfp518a, Dock9, Ppp1r13b, Oxsm, Ngly1, Naa50, Esd, Atp6v1a, Snrnp27, Grcc10, Rpp21
